Organism: Caenorhabditis elegans
Source: Alliance of Genome Resources curated wild-type expression

Genes expressed here (1):
- pag-3 (Zinc finger protein GFI1 homolog pag-3): (Nematoda Life Stage, immunohistochemistry) PMID:11923211

Structure: P3.aa
post-embryonic cell of pedigree P3.aa
Identifier: WBbt:0007240
Parent terms: is a post-embryonic cell
